Organism: Xenopus laevis
Source: Gene Ontology annotations
Aspect: molecular function
Evidence codes: IEA electronic annotation

Genes annotated directly (1):
- pikfyve.L (phosphoinositide kinase, FYVE finger containing L homeolog): enables, IEA

GO term: 1-phosphatidylinositol-5-kinase activity
Catalysis of the reaction: a 1-phosphatidyl-1D-myo-inositol + ATP = a 1-phosphatidyl-1D-myo-inositol 5-phosphate + ADP + H+.
Identifier: GO:0052810
Synonyms: 1-phosphatidylinositol 5-kinase activity
Parent terms: is a phosphatidylinositol kinase activity
